CD8+ T cell, Intestine, Gastrointestinal neoplasm
Mus musculus, CellMarker 2.0

Cell Ontology: CL:0000625
Papers: CXCR6 is required for antitumor efficacy of intratumoral CD8 + T cell. Journal for immunotherapy of cancer 2021 (PMID 34462326)
Tissue: Intestine
Condition: Gastrointestinal neoplasm

Marker genes (1):
- Cxcr6 (C-X-C motif chemokine receptor 6): experiment (PMID 34462326)
